Compound: BRD-6929
Species: Homo sapiens
Database: Probes & Drugs

Targets (11):
- HDAC2 (histone deacetylase 2): biochemical pActivity 7.31; cellular pActivity 7.89
- HDAC5 (histone deacetylase 5): cellular pActivity 6.52
- HDAC9 (histone deacetylase 9): cellular pActivity 6.52
- HDAC11 (histone deacetylase 11): cellular pActivity 6.52
- HDAC8 (histone deacetylase 8): cellular pActivity 6.52
- HDAC7 (histone deacetylase 7): cellular pActivity 6.52
- HDAC3 (histone deacetylase 3): biochemical pActivity 6.34
- HDAC4 (histone deacetylase 4): cellular pActivity 6.52
- HDAC6 (histone deacetylase 6): cellular pActivity 6.52
- HDAC1 (histone deacetylase 1): biochemical pActivity 7.4; cellular pActivity 7.28
- HDAC10 (histone deacetylase 10): biochemical pActivity 5.47
